Relations of Homo sapiens FMN2 in curated interaction databases, through Pathway Commons

FMN2 interacts with ACTB (BioGRID) [PMID 34079125]; ACTC1 (BioGRID) [PMID 30890647]; ACTG1 (BioGRID) [PMID 35271311]; ACVR2B (BioGRID) [PMID 33961781]; AFG2B (IntAct/BioGRID) [PMID 28514442, 33961781]; ALDH3B1 (IntAct/BioGRID) [PMID 28514442, 33961781]; APBB2 (IntAct/BioGRID) [PMID 26186194, 28514442, 33961781]; ARF6 (BioGRID) [PMID 34079125]; AVPR1B (BioGRID) [PMID 33961781]; BOD1 (IntAct/BioGRID) [PMID 26186194, 28514442]; BOD1L2 (BioGRID) [PMID 33961781]; BTN2A1 (IntAct/BioGRID) [PMID 26186194, 28514442, 33961781]; C11orf52 (BioGRID) [PMID 34079125]; CAPN2 (BioGRID) [PMID 33961781]; CASP1 (IntAct/BioGRID) [PMID 26186194, 28514442, 33961781]; CAV1 (BioGRID) [PMID 34079125]; CDC42 (BioGRID) [PMID 29659741, 31871319]; CEP19 (BioGRID) [PMID 33961781]; CFAP298 (IntAct) [PMID 35914814]; CFTR (IntAct) [PMID 36012204]; CTDSPL (IntAct/BioGRID) [PMID 27880917]; DIRAS3 (BioGRID) [PMID 34079125]; FLOT1 (BioGRID) [PMID 34079125]; GATD1 (IntAct/BioGRID) [PMID 28514442, 33961781]; IMP3 (BioGRID) [PMID 33961781].
FMN2 interacts with KCNK3 (IntAct) [PMID 36012204]; KPTN (IntAct/BioGRID) [PMID 26186194, 28514442, 33961781]; KRAS (BioGRID) [PMID 34079125]; LAMP1 (BioGRID) [PMID 34079125]; LAMP2 (BioGRID) [PMID 34079125]; LAMP3 (BioGRID) [PMID 34079125]; LAMTOR1 (BioGRID) [PMID 34079125]; LCK (BioGRID) [PMID 34079125]; LYN (BioGRID) [PMID 34079125]; MANF (IntAct/BioGRID) [PMID 30021884]; NRAS (BioGRID) [PMID 30639242]; NRBP1 (BioGRID) [PMID 33961781]; OCLN (BioGRID) [PMID 34079125]; PFN1 (BioGRID) [PMID 34079125, 35271311]; PTP4A2 (IntAct/BioGRID) [PMID 28514442, 33961781]; RAB2A (BioGRID) [PMID 34079125]; RAB2B (IntAct/BioGRID) [PMID 28514442]; RAB35 (BioGRID) [PMID 34079125]; RAB7A (BioGRID) [PMID 34432599]; RAC1 (BioGRID) [PMID 29659741, 31871319]; RAC3 (BioGRID) [PMID 31871319]; RHOA (BioGRID) [PMID 29659741, 31871319]; RHOB (BioGRID) [PMID 31871319, 34079125]; RHOD (BioGRID) [PMID 31871319]; RHOF (BioGRID) [PMID 31871319].
FMN2 interacts with RHOG (BioGRID) [PMID 31871319]; RNF123 (BioGRID) [PMID 29676528]; SFN (IntAct/BioGRID) [PMID 36931259]; SLC31A1 (BioGRID) [PMID 33961781]; SMURF1 (BioGRID) [PMID 29659741]; SMURF2 (BioGRID) [PMID 29659741]; TGFBR2 (IntAct/BioGRID) [PMID 26186194, 28514442, 33961781]; TRIM24 (BioGRID) [PMID 31753913]; VASP (BioGRID) [PMID 34079125]; YWHAG (IntAct/BioGRID) [PMID 36931259]; YWHAH (IntAct/BioGRID) [PMID 36931259].